Organism: Mus musculus
Source: Mouse Genome Informatics, Mammalian Phenotype annotations of single-gene genotypes

Genes whose perturbation gives this phenotype (1):
- Apc (APC, WNT signaling pathway regulator): Apc<tm2Rfo>/Apc<+> PMID:19578404; Apc<tm1Rak>/Apc<+> PMID:19578404; Apc<tm1.1Rsmi>/Apc<+> PMID:20176656

Phenotype: increased desmoid tumor incidence
greater than the expected number of a monoclonal, fibroblastic proliferation arising in musculoaponeurotic structures in a specific population in a given time period; this connective tissue hyperplasia infiltrates locally, recurs frequently after resection but does not metastasize; this tumor may occur at the site of any fascia, but in particular in muscle
Identifier: MP:0010338
Parent terms: is a increased fibroma incidence
